Organism: Macaca mulatta
Source: Gene Ontology annotations
Aspect: biological process
Evidence codes: IEA electronic annotation

Genes annotated directly (1):
- TREM2 (triggering receptor expressed on myeloid cells 2): involved in, IEA

GO term: positive regulation of CD40 signaling pathway
Any process that activates or increases the frequency, rate or extent of signaling via the CD40 signaling pathway.
Identifier: GO:2000350
Synonyms: positive regulation of CD40 signalling pathway
Parent terms: is a positive regulation of signal transduction; is a regulation of CD40 signaling pathway
Regulates: positively regulates CD40 signaling pathway
